maxillary sinus cancer
Homo sapiens, Harmonizome dataset DISEASES Text-mining Gene-Disease Association Evidence Scores

Set type: disease
Association: gene-disease associations from automated text-mining of biomedical literature
Measurement: association by text-mining

Genes (30):
- TAGLN2 (transgelin 2)
- MALL (mal, T cell differentiation protein like)
- CRTC1 (CREB regulated transcription coactivator 1)
- TAPBP (TAP binding protein)
- MAML2 (mastermind like transcriptional coactivator 2)
- PPP1CB (protein phosphatase 1 catalytic subunit beta)
- SIL1 (SIL1 nucleotide exchange factor)
- PPP1CA (protein phosphatase 1 catalytic subunit alpha)
- LDHB (lactate dehydrogenase B)
- MTDH (metadherin)
- CANX (calnexin)
- ANKRD11 (ankyrin repeat domain 11)
- FBL (fibrillarin rRNA 2'-O-methyltransferase)
- TP53 (tumor protein p53)
- PNP (purine nucleoside phosphorylase)
- FBLL1 (fibrillarin like rRNA 2'-O-methyltransferase 1)
- CHRNB1 (cholinergic receptor nicotinic beta 1 subunit)
- CALR (calreticulin)
- CHRND (cholinergic receptor nicotinic delta subunit)
- KRT18 (keratin 18)
- HDAC1 (histone deacetylase 1)
- SERPINA1 (serpin family A member 1)
- MMP8 (matrix metallopeptidase 8)
- CHRNE (cholinergic receptor nicotinic epsilon subunit)
- KRT5 (keratin 5)
- BAX (BCL2 associated X, apoptosis regulator)
- GSTP1 (glutathione S-transferase pi 1)
- TYMS (thymidylate synthetase)
- CHRNA1 (cholinergic receptor nicotinic alpha 1 subunit)
- IL2 (interleukin 2)
